Organism: Homo sapiens
Source: miEAA, GO Annotations mature

microRNAs (2):
- hsa-miR-21-5p
- hsa-miR-126-3p

microRNA set: positive regulation of phosphatidylinositol 3-kinase signaling (GO:0014068)
